GO term: calcitonin catabolic process
Species: Homo sapiens
Database: Gene Ontology annotations
Description: The chemical reactions and pathways resulting in the breakdown of the peptide calcitonin.
Identifier: GO:0010816
Parent terms: is a hormone catabolic process
Aspect: biological process
Evidence codes: IDA direct assay

Genes annotated directly (1):
- ECE1 (endothelin converting enzyme 1): involved in, IDA PMID:18039931
